GO term: histone glutaryltransferase activity
Species: Homo sapiens
Database: Gene Ontology annotations
Description: Catalysis of the reaction: glutaryl-CoA + histone = CoA + H+ + N6-glutaryl-histone.
Identifier: GO:0106229
Parent terms: is a peptide glutaryltransferase activity; is a histone modifying activity
Aspect: molecular function
Evidence codes: IDA direct assay

Genes annotated directly (1):
- KAT2A (lysine acetyltransferase 2A): enables, IDA PMID:31542297
